Phenotype: abnormal gamma-delta T cell number
Species: Mus musculus
Database: Mouse Genome Informatics, Mammalian Phenotype annotations of single-gene genotypes
Description: anomaly in the number of immature or mature T cells expressing an gamma-delta T cell receptor complex
Identifier: MP:0008345
Synonyms: abnormal gamma-delta T lymphocyte number; abnormal gamma-delta T-cell number; abnormal gamma-delta T-lymphocyte number
Parent terms: is a abnormal T cell number; is a abnormal gamma-delta T cell morphology
Child terms with annotated genes: increased gamma-delta T cell number (31); decreased gamma-delta T cell number (49); abnormal dendritic epidermal T cell number (4); abnormal memory-marker gamma-delta T cell number (8); abnormal CD5-positive gamma-delta T cell number (5); abnormal KLRG1-positive gamma-delta T cell number (1)

Genes whose perturbation gives this phenotype (3):
- Card14 (caspase recruitment domain family, member 14): Card14<em2Tshu>/Card14<+> PMID:29980436
- Ccl25 (C-C motif chemokine ligand 25): Ccl25<tm1.1Mal>/Ccl25<tm1.1Mal> PMID:17548595
- Ccr9 (C-C motif chemokine receptor 9): Ccr9<tm1.1Mal>/Ccr9<tm1.1Mal> PMID:17548595

Further genes annotated to more specific terms (69):
Prkdc, B2m, Il17a, Il2rg, Gpr18, Lat, Cxcr2, Itk, Rhoh, Dntt, Trappc9, Fyn, Sik3, Cgrrf1, Il17ra, Dph6, Pole3, Il15, Ccr10, Ikzf1, Camsap3, Prkab1, Bcl11a, Rwdd1, Il23a,
Abcb1a, Ptprc, Tcrb, Arhgef1, Il17f, Il15ra, Hbs1l, Bach2, Lck, Tcra, Card11, Gmds, H2-Q10, Tcrd, Duoxa2, Trgc1, Nckap1l, Nfkb2, Il1rl2, Tcrg, 1700016L21Rik, Ptcra, Rag1, Nlk, Btnl6,
Btnl1, Il7r, Fas, Zdhhc2, Tcrd-V1, Skint2, Cd247, Sox13, Gata3, Ttc7, Clpp, Traf3ip3, Cog6, Jag2, Id3, Mkrn2, Xpnpep1, Rnf168, Sit1
